Gene set: pyk2
Species: Homo sapiens
Database: Harmonizome dataset Phosphosite Textmining Biological Term Annotations
Set type: biological term
Association: protein-biological term associations by occurrence of biological term in abstracts of publications describing phosphosite on protein
Measurement: association by text-mining

Genes (39):
PTK2, MAPK1, RPS6KB1, PDPK1, BCAR1, ITGB3, MAPK8, PTPRA, GRIA1, YES1, ASAP1, EGFR, CD44, TGFB1I1, SRC, PTK2B, LCK, LAT, GRIN2A, SYN1, CBL, PXN, NOS3, NOX4, LYN,
SNCA, GRIN1, MAPK14, PTPRE, AKT1, FYN, FOXO3, PDCD6IP, PECAM1, ZAP70, JAK2, GRIN2B, MAPK3, CTTN
